# CBLB

Organism: Homo sapiens
Source: miEAA, NPInter mature

microRNAs (45):
hsa-miR-125b-2-3p, hsa-miR-1323, hsa-miR-1324, hsa-miR-155-3p, hsa-miR-186-3p, hsa-miR-192-3p, hsa-miR-199a-5p, hsa-miR-199b-5p, hsa-miR-21-3p, hsa-miR-2276-3p, hsa-miR-27a-3p, hsa-miR-27b-3p, hsa-miR-30a-3p, hsa-miR-30b-3p, hsa-miR-30c-1-3p, hsa-miR-30d-3p, hsa-miR-30e-3p, hsa-miR-3129-5p, hsa-miR-3133, hsa-miR-330-3p, hsa-miR-495-3p, hsa-miR-498-5p, hsa-miR-513a-3p, hsa-miR-520g-3p, hsa-miR-520h,
hsa-miR-548a-3p, hsa-miR-548b-3p, hsa-miR-548d-3p, hsa-miR-548e-3p, hsa-miR-548f-3p, hsa-miR-548g-3p, hsa-miR-548m, hsa-miR-548o-3p, hsa-miR-548x-3p, hsa-miR-552-3p, hsa-miR-561-3p, hsa-miR-570-3p, hsa-miR-589-3p, hsa-miR-607, hsa-miR-624-3p, hsa-miR-657, hsa-miR-7-1-3p, hsa-miR-7-2-3p, hsa-miR-891b, hsa-miR-9-3p
